Disease: Eosinophilic bronchitis
Species: Homo sapiens
Database: DisGeNET, all sources
UMLS: C1698398
Class: Disease or Syndrome

Score below 0.1, mostly text-mined (8):
- IL4 (interleukin 4)
- IL5 (interleukin 5)
- AREG (amphiregulin)
- IL13 (interleukin 13)
- IL17A (interleukin 17A)
- CCL11 (C-C motif chemokine ligand 11)
- CCL17 (C-C motif chemokine ligand 17)
- TNF (tumor necrosis factor)
